# Atypical Rett syndrome

Organism: Homo sapiens
Source: Enrichr library Rare Diseases AutoRIF ARCHS4 Predictions
Set type: genes associated with a disease
Resource: https://amp.pharm.mssm.edu/geneshot/

Genes (200):
JPH4, VAMP2, STX1B, CPLX2, RPH3A, GNAO1, SPTAN1, JPH3, NCDN, SEPTIN5, SV2A, BRSK1, CABP1, GALNT17, THRA, ATP1A3, SPTBN4, MAPK8IP2, KIF5A, SYN1, CALM1, NRGN, ATP6V0A1, DNAJC6, CHRM1,
STXBP1, PEX5L, RUNDC3A, KCNS1, APBA1, HCN2, PPFIA3, DIRAS1, RIMS3, CPNE6, NPTXR, LGI3, CAMK2A, TUBB4A, FBXL16, ATP9A, ATP2B2, SNAP91, SYT11, SNPH, APBB1, RAPGEF4, KCNA1, MAPK8IP1, NFASC,
ARNT2, KCNA2, SNCB, SEPTIN3, KCNH3, NRXN2, MAPRE3, IQSEC3, ENC1, ATP2B3, PACSIN1, MGAT5B, SLC12A5, CAMK2N1, VSNL1, HECTD4, ABCA2, MAP1A, SCN2A, CHN1, SV2B, ADAM11, LYNX1, DLG2, CDK5R2,
SLC6A7, SCAMP5, SLC25A23, CA11, DOCK3, IDS, KCNC1, ADGRB2, PIANP, RAB3A, MAP3K10, ANK2, SLC22A17, RP5-1187M17.10, APLP1, PTPN5, KCNJ9, GRIN2A, YWHAH, ADAM22, DLGAP3, LONRF2, YWHAG, PITPNM3, CAMKK2,
PKD1, NCS1, SYNGR1, SCN2B, SYP, GAS7, SRCIN1, SLC17A7, CASKIN1, CLIP3, KIAA0513, PALM, ADCY1, UNC5A, KCNQ2, NAPB, EPB41L1, PCDHGC5, SLC1A2, FAIM2, B3GAT1, SLC8A2, GABRA1, KIF3C, PSD,
TPPP, FAM163B, DLG4, DNM1, NDRG4, KIF1A, SYT7, TTBK1, STX1A, PHF24, CNTNAP1, MAPT, TEF, SYN2, CLSTN3, SNAP25, TMEM59L, RASGRF1, PHYHIP, PRRT2, NDRG2, BSN, HAPLN4, GABRD, OLFM1,
CEND1, DLGAP1, AK5, PNMA8B, TMEM151B, ANKRD24, RAP1GAP, SYT1, MCF2L, GABBR1, TMOD2, PPP2R2C, ASPNAT, HPCA, DIRAS2, ZNF365, GDI1, CADM2, MPPED1, RAB6B, AGAP2, DDN, GRIN1, KNDC1, RBFOX1,
KCNJ4, PRKAR1B, STMN3, NGEF, CADM3, KCNT1, NYAP1, MTURN, SULT4A1, ADGRL1, CAMK2B, SLC6A17, PDZD4, SLC6A1, ARHGEF4, CPLX1, CCK, PREPL, HPCAL4, CALM3, FAM131B, CHD5, UNC13A, LMTK3, PAQR6
